Gene set: PMC6438477-pone.0214543.s002.xlsx-Unique CN Genes In HS-Unnamed 5 MAP3K14
Species: Homo sapiens
Database: Enrichr library Rummagene kinases
Study: PMC6438477
Set type: gene sets mined from supplementary tables of open-access papers
Resource: https://rummagene.com/

Genes (301):
ABCD4, ABCF3, ACOX2, ACR, ADAM11, ADAR, ADRM1, AGMAT, AGRP, AKNA, ALAD, ALG3, ALKBH5, AMT, ANAPC13, APEH, APH1A, AREL1, ARHGAP27, ARHGAP39, ARHGEF11, ARHGEF12, ARMC9, ARNT, ASB16,
ATP6V0D1, ATP6V1A, ATP6V1G1, ATPAF2, B3GNT7, BCAN, BCL7B, BHLHE40, BICD1, BMP4, BORCS8, BORCS8-MEF2B, BPI, BPIFB6, BSN, BTK, BUD23, CACNG2, CADM3, CAMK2N2, CARMIL3, CASP9, CBFB, CCDC43, CD244,
CD276, CDC25A, CDC42SE1, CDK5R1, CDK5RAP1, CEP63, CERS2, CFAP45, CHMP7, CHRNB2, CLK2, CMKLR1, COL1A1, COPS3, CRABP2, CRTC2, CTRC, CTSS, DAG1, DCST2, DHX30, DISP3, DLGAP2, DNAAF6, DNAJC16,
DNAJC30, DRC3, DRG2, DRP2, DUSP23, DYSF, ECM1, ECPAS, EFHD2, EIF3D, EMILIN1, EML4, ENSA, ENTPD4, EPHB1, ERBB2, ETV3, EVX1, FAM107A, FAM3D, FHAD1, FHOD1, FICD, FLI1, FMNL1,
FOXRED2, FRMPD3, FZD2, G6PC3, GABPB2, GATAD2A, GID4, GJC2, GKAP1, GLA, GNAO1, GPATCH8, GRB7, GUK1, HAND2, HAPLN2, HAPLN4, HDAC5, HDGF, HIP1, HSD11B2, IBA57, IFI30, IGSF9, IKZF3,
IL1RAPL1, INKA1, INSRR, IRF5, ISCA2, ISG20L2, ISYNA1, ITCH, ITGA3, ITPR1, JPH2, JTB, KAZALD1, KAZN, KCNH5, KIAA1755, KIRREL1, KLHL12, KMT2D, KY, LAMA5, LBX1, LIN28B, LIPH, LLGL1,
LMF2, LOXL1, LOXL2, LRRC25, LRRC71, LSG1, LSM12, LTBP2, MAP2K5, MAP3K13, MAP3K14, MAP4, MAPRE1, MAPT, MAST3, MAU2, MCL1, MED9, MEF2B, MEF2D, METTL25B, MIEN1, MINDY1, MIOX, MKS1,
MLLT11, MLXIPL, MPRIP, MPV17L2, MRPL24, MRPL55, MST1, MST1L, MYO15A, MYO1D, NAA38, NCAN, NCAPH2, NDUFA13, NECTIN1, NES, NGB, NICN1, NMUR1, NPC2, NPTN, NR2C2AP, NT5M, NTRK1, NUCLEOLIN,
NUDT15, NUP62CL, OAF, OCSTAMP, OSBPL2, OXSR1, P2RX2, PDK2, PEAR1, PEBP4, PEMT, PIK3R2, PINK1, PLA2G3, PLD6, PLEKHM1, PLP1, POLE, POLE3, POU2F3, PPCDC, PPP1R9B, PRCC, PRKAG1, PRPS1,
PRUNE1, PSMD11, PTPRQ, R3HCC1, RAB3A, RAI1, RASD1, RDH8, RFXANK, RGS3, RHBG, RHOBTB2, RNLS, RPH3A, RPP25, RUNDC3A, S100A16, SAMD14, SBF1, SCAMP3, SEMA6C, SETDB1, SFXN3, SGCA, SH2D2A,
SHANK3, SKIC2, SKOR1, SLC13A3, SLC25A39, SLC2A10, SLC36A4, SORCS2, SREBF1, SSBP4, SSR2, STIM1, STX1A, STXBP1, SUGP1, SYNDIG1L, TAGLN2, TARS2, TBL2, TCTA, TEX14, TIMM8A, TLCD5, TLX1, TM6SF2,
TMEM101, TMEM221, TMEM41A, TMEM51, TMEM63C, TNFRSF13B, TNFSF15, TNPO3, TOM1L2, TP53RK, TRIM29, TXN2, UBA7, VANGL2, VPS37D, VRTN, VSIG8, VSX2, VWA5B2, WASF2, WHRN, WNT1, WSCD2, YJEFN3, ZCRB1,
ZDHHC22
